Organism: Mus musculus
Source: miEAA, NPInter precursor

microRNAs (2):
- mmu-mir-223
- mmu-mir-208b

microRNA set: Arl13b
